Organism: Mus musculus
Source: Enrichr library MGI Mammalian Phenotype Level 4 2024
Set type: genes associated with a phenotype
Resource: http://www.informatics.jax.org/

Genes (33):
Amigo2 Atoh7 Bmpr1b Cacna1f Cerkl Cln3 Col4a1 Dscam Dscaml1 Fasl Foxn4 Grn Hcar1 Hs2st1 L1cam mt-Nd6 Neurod1 Ngfr Nr1h2 Nr2e1 Ntrk2 Opa1 Opn4 Plxna4 Pou4f2
Ptpn13 Ptprf Rorb Sema6a Slc25a46 Sort1 Vax2 Vsx2

Gene set: Abnormal Retina Ganglion Cell Morphology MP:0008056
